Organism: Homo sapiens
Source: miEAA, miRWalk Pathways mature

microRNAs (112):
- hsa-let-7a-5p
- hsa-let-7b-5p
- hsa-let-7e-5p
- hsa-let-7f-5p
- hsa-miR-1-3p
- hsa-miR-100-5p
- hsa-miR-101-3p
- hsa-miR-103a-3p
- hsa-miR-106a-5p
- hsa-miR-106b-5p
- hsa-miR-10a-5p
- hsa-miR-122-5p
- hsa-miR-1226-3p
- hsa-miR-1226-5p
- hsa-miR-124-3p
- hsa-miR-125a-5p
- hsa-miR-125b-5p
- hsa-miR-128-3p
- hsa-miR-130b-3p
- hsa-miR-140-3p
- hsa-miR-141-3p
- hsa-miR-146a-5p
- hsa-miR-146b-5p
- hsa-miR-148a-3p
- hsa-miR-148b-3p
- hsa-miR-149-5p
- hsa-miR-151a-3p
- hsa-miR-155-5p
- hsa-miR-15a-5p
- hsa-miR-15b-5p
- hsa-miR-16-5p
- hsa-miR-17-5p
- hsa-miR-181a-5p
- hsa-miR-181b-5p
- hsa-miR-181d-5p
- hsa-miR-183-5p
- hsa-miR-185-5p
- hsa-miR-186-5p
- hsa-miR-192-5p
- hsa-miR-193b-3p
- hsa-miR-195-5p
- hsa-miR-196a-5p
- hsa-miR-199a-3p
- hsa-miR-199a-5p
- hsa-miR-19a-3p
- hsa-miR-19b-1-5p
- hsa-miR-200a-3p
- hsa-miR-200b-3p
- hsa-miR-200c-3p
- hsa-miR-203a-3p
- hsa-miR-204-5p
- hsa-miR-20a-5p
- hsa-miR-21-5p
- hsa-miR-210-3p
- hsa-miR-214-3p
- hsa-miR-215-5p
- hsa-miR-218-5p
- hsa-miR-221-3p
- hsa-miR-222-3p
- hsa-miR-223-3p
- hsa-miR-23a-3p
- hsa-miR-23b-3p
- hsa-miR-24-3p
- hsa-miR-25-3p
- hsa-miR-26a-5p
- hsa-miR-26b-5p
- hsa-miR-27b-3p
- hsa-miR-28-5p
- hsa-miR-296-3p
- hsa-miR-29a-3p
- hsa-miR-30a-5p
- hsa-miR-30c-5p
- hsa-miR-30d-5p
- hsa-miR-30e-3p
- hsa-miR-30e-5p
- hsa-miR-32-5p
- hsa-miR-320a-3p
- hsa-miR-320b
- hsa-miR-324-3p
- hsa-miR-324-5p
- hsa-miR-335-5p
- hsa-miR-33a-5p
- hsa-miR-346
- hsa-miR-34a-3p
- hsa-miR-34a-5p
- hsa-miR-365a-3p
- hsa-miR-373-3p
- hsa-miR-375-3p
- hsa-miR-378a-3p
- hsa-miR-3943
- hsa-miR-421
- hsa-miR-423-3p
- hsa-miR-425-5p
- hsa-miR-429
- hsa-miR-455-3p
- hsa-miR-483-5p
- hsa-miR-484
- hsa-miR-501-5p
- hsa-miR-615-3p
- hsa-miR-7-5p
- hsa-miR-760
- hsa-miR-766-3p
- hsa-miR-769-5p
- hsa-miR-877-3p
- hsa-miR-877-5p
- hsa-miR-9-5p
- hsa-miR-92a-3p
- hsa-miR-92b-3p
- hsa-miR-93-3p
- hsa-miR-93-5p
- hsa-miR-96-5p
- hsa-miR-98-5p

microRNA set: hsa04621 NOD like receptor signaling pathway
